Organism: Homo sapiens
Source: DGIdb

Targets (5):
- MAPK12 (mitogen-activated protein kinase 12): DTC
- MAPK13 (mitogen-activated protein kinase 13): DTC
- MAPK14 (mitogen-activated protein kinase 14): DTC
- VDR (vitamin D receptor): DTC
- MAPK11 (mitogen-activated protein kinase 11): DTC

Compound: DIHYDROTANSHINONE I
